# receptor serine/threonine kinase binding

Organism: Canis lupus familiaris
Source: Gene Ontology annotations
Aspect: molecular function
Evidence codes: IEA electronic annotation

Binding to a receptor that possesses protein serine/threonine kinase activity.

Genes annotated directly (1):
- BMP10 (bone morphogenetic protein 10): enables, IEA

Further genes annotated to more specific terms (15):
SMURF1, BMP4, LOC609557, CDH5, BMP7, MAGI2, SMAD7, SCUBE3, RSPO2, INHBA, CRIPTO, LOC111092907, SMAD6, PYCARD, BMP3

Identifier: GO:0033612
Parent terms: is a signaling receptor binding
Child terms with annotated genes: transmembrane receptor protein serine/threonine kinase binding (15)
